WDR11 (Homo sapiens): relations recorded in MSigDB transcription factor motif sets

WDR11 has its expression controlled by ETS1; ETS2; LEF1.